GO term: uridine catabolic process
Species: Drosophila melanogaster
Database: Gene Ontology annotations
Description: The chemical reactions and pathways resulting in the breakdown of uridine, uracil riboside, a ribonucleoside very widely distributed but occurring almost entirely as phosphoric esters in ribonucleotides and ribonucleic acids.
Identifier: GO:0006218
Synonyms: uridine breakdown; uridine catabolism; uridine degradation
Parent terms: is a uridine metabolic process; is a pyrimidine ribonucleoside catabolic process
Aspect: biological process
Evidence codes: IBA biological aspect of ancestor

Genes annotated directly (3):
- CG17224 (uncharacterized protein): involved in, IBA
- CG3788 (uncharacterized protein): involved in, IBA
- CG6330 (uncharacterized protein): involved in, IBA
